Organism: Homo sapiens
Source: miEAA, GO Annotations indirect mature

microRNAs (381):
hsa-let-7a-2-3p, hsa-let-7a-3p, hsa-let-7a-5p, hsa-let-7b-3p, hsa-let-7b-5p, hsa-let-7c-5p, hsa-let-7e-5p, hsa-let-7f-1-3p, hsa-let-7f-2-3p, hsa-let-7f-5p, hsa-let-7g-3p, hsa-let-7i-3p, hsa-miR-1-3p, hsa-miR-100-5p, hsa-miR-101-3p, hsa-miR-103a-3p, hsa-miR-107, hsa-miR-10b-5p, hsa-miR-1180-5p, hsa-miR-1182, hsa-miR-1184, hsa-miR-1185-1-3p, hsa-miR-1185-2-3p, hsa-miR-1200, hsa-miR-1205,
hsa-miR-124-3p, hsa-miR-1249-5p, hsa-miR-1256, hsa-miR-126-5p, hsa-miR-1260b, hsa-miR-1266-5p, hsa-miR-127-5p, hsa-miR-1275, hsa-miR-1294, hsa-miR-1295a, hsa-miR-1303, hsa-miR-1307-3p, hsa-miR-135b-3p, hsa-miR-138-2-3p, hsa-miR-139-5p, hsa-miR-144-3p, hsa-miR-145-5p, hsa-miR-153-3p, hsa-miR-155-5p, hsa-miR-16-5p, hsa-miR-17-3p, hsa-miR-181a-2-3p, hsa-miR-182-5p, hsa-miR-1827, hsa-miR-185-5p,
hsa-miR-186-5p, hsa-miR-18a-3p, hsa-miR-1908-5p, hsa-miR-191-3p, hsa-miR-1910-3p, hsa-miR-192-3p, hsa-miR-192-5p, hsa-miR-193b-3p, hsa-miR-196a-3p, hsa-miR-196a-5p, hsa-miR-199a-3p, hsa-miR-199a-5p, hsa-miR-19a-3p, hsa-miR-19a-5p, hsa-miR-19b-1-5p, hsa-miR-19b-2-5p, hsa-miR-19b-3p, hsa-miR-203a-3p, hsa-miR-204-5p, hsa-miR-206, hsa-miR-21-5p, hsa-miR-211-5p, hsa-miR-212-3p, hsa-miR-214-5p, hsa-miR-215-5p,
hsa-miR-216a-5p, hsa-miR-218-5p, hsa-miR-221-3p, hsa-miR-222-3p, hsa-miR-223-3p, hsa-miR-2467-5p, hsa-miR-25-3p, hsa-miR-2681-5p, hsa-miR-26b-5p, hsa-miR-27b-3p, hsa-miR-296-3p, hsa-miR-29a-5p, hsa-miR-29b-3p, hsa-miR-302c-5p, hsa-miR-30c-5p, hsa-miR-31-5p, hsa-miR-3126-3p, hsa-miR-3128, hsa-miR-3129-3p, hsa-miR-3130-3p, hsa-miR-3140-5p, hsa-miR-3143, hsa-miR-3149, hsa-miR-3150b-3p, hsa-miR-3158-5p,
hsa-miR-3160-3p, hsa-miR-3173-3p, hsa-miR-3175, hsa-miR-3176, hsa-miR-3177-5p, hsa-miR-3179, hsa-miR-3180, hsa-miR-3180-3p, hsa-miR-3182, hsa-miR-3183, hsa-miR-3185, hsa-miR-3188, hsa-miR-3190-3p, hsa-miR-3196, hsa-miR-32-5p, hsa-miR-3202, hsa-miR-320a-3p, hsa-miR-320c, hsa-miR-324-3p, hsa-miR-324-5p, hsa-miR-326, hsa-miR-328-3p, hsa-miR-329-5p, hsa-miR-331-3p, hsa-miR-33a-5p,
hsa-miR-33b-5p, hsa-miR-342-5p, hsa-miR-34a-5p, hsa-miR-34b-3p, hsa-miR-3529-3p, hsa-miR-3611, hsa-miR-3612, hsa-miR-3613-3p, hsa-miR-3613-5p, hsa-miR-3615, hsa-miR-3618, hsa-miR-363-3p, hsa-miR-3664-3p, hsa-miR-367-3p, hsa-miR-3680-3p, hsa-miR-3688-5p, hsa-miR-373-3p, hsa-miR-376a-2-5p, hsa-miR-376a-5p, hsa-miR-377-3p, hsa-miR-378a-3p, hsa-miR-381-3p, hsa-miR-382-3p, hsa-miR-3910, hsa-miR-3912-3p,
hsa-miR-3920, hsa-miR-3973, hsa-miR-3975, hsa-miR-412-3p, hsa-miR-423-3p, hsa-miR-425-5p, hsa-miR-4260, hsa-miR-4271, hsa-miR-4282, hsa-miR-4289, hsa-miR-4303, hsa-miR-4306, hsa-miR-4316, hsa-miR-432-3p, hsa-miR-4324, hsa-miR-4327, hsa-miR-4328, hsa-miR-4446-5p, hsa-miR-4464, hsa-miR-4476, hsa-miR-4477a, hsa-miR-448, hsa-miR-4487, hsa-miR-4490, hsa-miR-450a-2-3p,
hsa-miR-450b-5p, hsa-miR-4510, hsa-miR-4518, hsa-miR-4525, hsa-miR-4533, hsa-miR-455-3p, hsa-miR-4642, hsa-miR-4644, hsa-miR-4649-3p, hsa-miR-4652-3p, hsa-miR-4665-5p, hsa-miR-4666a-3p, hsa-miR-4667-3p, hsa-miR-4684-5p, hsa-miR-4691-5p, hsa-miR-4695-3p, hsa-miR-4695-5p, hsa-miR-4698, hsa-miR-4699-5p, hsa-miR-4705, hsa-miR-4708-3p, hsa-miR-4719, hsa-miR-4720-5p, hsa-miR-4723-3p, hsa-miR-4723-5p,
hsa-miR-4725-3p, hsa-miR-4743-3p, hsa-miR-4748, hsa-miR-4750-3p, hsa-miR-4755-5p, hsa-miR-4768-3p, hsa-miR-4768-5p, hsa-miR-4774-5p, hsa-miR-4779, hsa-miR-4784, hsa-miR-4789-5p, hsa-miR-4793-3p, hsa-miR-4799-3p, hsa-miR-483-5p, hsa-miR-484, hsa-miR-485-3p, hsa-miR-485-5p, hsa-miR-488-3p, hsa-miR-490-3p, hsa-miR-493-3p, hsa-miR-493-5p, hsa-miR-5006-3p, hsa-miR-5010-5p, hsa-miR-506-3p, hsa-miR-507,
hsa-miR-5088-3p, hsa-miR-516a-3p, hsa-miR-516b-3p, hsa-miR-5193, hsa-miR-5195-3p, hsa-miR-520f-5p, hsa-miR-520g-3p, hsa-miR-520h, hsa-miR-524-3p, hsa-miR-525-3p, hsa-miR-539-3p, hsa-miR-543, hsa-miR-544a, hsa-miR-544b, hsa-miR-548aa, hsa-miR-548ac, hsa-miR-548ae-3p, hsa-miR-548ah-3p, hsa-miR-548aj-3p, hsa-miR-548am-3p, hsa-miR-548ap-3p, hsa-miR-548aq-3p, hsa-miR-548bb-3p, hsa-miR-548d-3p, hsa-miR-548h-3p,
hsa-miR-548j-3p, hsa-miR-548l, hsa-miR-548n, hsa-miR-548t-3p, hsa-miR-548x-3p, hsa-miR-548z, hsa-miR-552-5p, hsa-miR-557, hsa-miR-5571-5p, hsa-miR-5572, hsa-miR-558, hsa-miR-5583-5p, hsa-miR-5588-5p, hsa-miR-561-5p, hsa-miR-5681a, hsa-miR-5682, hsa-miR-5692a, hsa-miR-5698, hsa-miR-570-3p, hsa-miR-5702, hsa-miR-576-5p, hsa-miR-578, hsa-miR-583, hsa-miR-585-5p, hsa-miR-602,
hsa-miR-605-3p, hsa-miR-605-5p, hsa-miR-6077, hsa-miR-609, hsa-miR-6127, hsa-miR-6129, hsa-miR-6130, hsa-miR-6133, hsa-miR-6134, hsa-miR-615-3p, hsa-miR-619-3p, hsa-miR-623, hsa-miR-626, hsa-miR-628-5p, hsa-miR-642b-5p, hsa-miR-643, hsa-miR-644a, hsa-miR-6499-3p, hsa-miR-650, hsa-miR-6507-3p, hsa-miR-6510-3p, hsa-miR-6511a-5p, hsa-miR-6512-5p, hsa-miR-6516-5p, hsa-miR-656-3p,
hsa-miR-663a, hsa-miR-664a-3p, hsa-miR-665, hsa-miR-670-5p, hsa-miR-671-5p, hsa-miR-6730-5p, hsa-miR-6731-5p, hsa-miR-6734-3p, hsa-miR-6738-3p, hsa-miR-6748-3p, hsa-miR-6749-3p, hsa-miR-6751-5p, hsa-miR-6752-3p, hsa-miR-6760-5p, hsa-miR-6769b-3p, hsa-miR-6772-5p, hsa-miR-6777-5p, hsa-miR-6780b-5p, hsa-miR-6783-5p, hsa-miR-6787-5p, hsa-miR-6792-3p, hsa-miR-6795-3p, hsa-miR-6797-5p, hsa-miR-6803-5p, hsa-miR-6807-5p,
hsa-miR-6808-5p, hsa-miR-6814-3p, hsa-miR-6816-5p, hsa-miR-6817-3p, hsa-miR-6823-5p, hsa-miR-6830-5p, hsa-miR-6833-3p, hsa-miR-6840-3p, hsa-miR-6868-5p, hsa-miR-6870-3p, hsa-miR-6870-5p, hsa-miR-6872-3p, hsa-miR-6872-5p, hsa-miR-6873-3p, hsa-miR-6873-5p, hsa-miR-6876-3p, hsa-miR-6876-5p, hsa-miR-6878-5p, hsa-miR-6884-5p, hsa-miR-6887-3p, hsa-miR-6889-5p, hsa-miR-6890-3p, hsa-miR-6891-5p, hsa-miR-6893-5p, hsa-miR-7-1-3p,
hsa-miR-7-2-3p, hsa-miR-7-5p, hsa-miR-7106-5p, hsa-miR-7109-3p, hsa-miR-7109-5p, hsa-miR-7110-3p, hsa-miR-7111-3p, hsa-miR-7111-5p, hsa-miR-7114-3p, hsa-miR-7162-3p, hsa-miR-7162-5p, hsa-miR-744-5p, hsa-miR-765, hsa-miR-7854-3p, hsa-miR-8063, hsa-miR-8065, hsa-miR-8066, hsa-miR-8085, hsa-miR-873-5p, hsa-miR-876-3p, hsa-miR-877-3p, hsa-miR-891a-3p, hsa-miR-92a-3p, hsa-miR-92b-3p, hsa-miR-93-3p,
hsa-miR-937-5p, hsa-miR-940, hsa-miR-942-5p, hsa-miR-9500, hsa-miR-98-3p, hsa-miR-98-5p

microRNA set: nBAF complex (GO:0071565)
